Organism: Homo sapiens
Source: Harmonizome dataset CTD Gene-Chemical Interactions
Set type: chemical
Association: gene-chemical associations by manual literature curation
Measurement: association by literature curation

Genes (10):
CCL5 CTSD CYP1A2 CYP2C19 CYP2D6 CYP2E1 IL10 IL6 LAMP2 LEP

Gene set: Ethambutol
An ethylenediamine derivative that is ethane-1,2-diamine in which one hydrogen attached to each of the nitrogens is sutstituted by a 1-hydroxybutan-2-yl group (S,S-configuration). It is a bacteriostatic antimycobacterial drug, effective against Mycobacterium tuberculosis and some other mycobacteria. It is used (as the dihydrochloride salt) in combination with other antituberculous drugs in the treatment of pulmonary and extrapulmonary tuberculosis; resistant strains of M. tuberculosis are readily produced if ethambutol is used alone. (Chemical Entities of Biological Interest Ontology, CHEBI_4877)
Link: http://ctdbase.org/detail.go?type=chem&acc=D004977
